Disease: dentin dysplasia
Species: Caenorhabditis elegans
Database: Alliance of Genome Resources disease annotations
Description: A teeth hard tissue disease characterized by presence of normal enamel but atypical dentin with abnormal pulpal morphology.
Identifier: DOID:701
Synonyms: anomalous dysplasia of dentin; dentinal dysplasia; dentin dysplasias
Parent terms: is a teeth hard tissue disease; is a Tooth Abnormalities
Child terms with annotated genes: dentin dysplasia type IA (1); dentin dysplasia type IB (1); dentin dysplasia type IC (1)
Evidence codes: IEA electronic annotation

Associated genes (1):
- ssu-2 (Suppressor of Stomatin mutant Uncoordination): implicated via orthology, IEA based on Ssu2 (Mmu)

Further genes annotated to more specific terms (2):
smoc-1 vps-4
